Organism: Drosophila melanogaster
Source: FlyEnrichr library GO Biological Process 2018
Set type: genes annotated to a Gene Ontology biological process

Genes (93):
brat CG10516 CG10694 CG11275 CG18467 CG2681 CG40045 CG4238 CG42383 CG7220 CG7656 CG9945 ebi Fbw5 Fsn gus Hecw HERC2 Kaz Ltn1 morgue Nedd4 p47 phyl pic
Plap Pomp Prosalpha1 Prosalpha1R Prosalpha2 Prosalpha3 Prosalpha3T Prosalpha4 Prosalpha4T1 Prosalpha4T2 Prosalpha5 Prosalpha6 Prosalpha6T Prosalpha7 Prosbeta1 Prosbeta2 Prosbeta2R1 Prosbeta2R2 Prosbeta3 Prosbeta4 Prosbeta4R1 Prosbeta4R2 Prosbeta5 Prosbeta5R1 Prosbeta5R2
Prosbeta6 Prosbeta7 Rad23 rdx Rpn1 Rpn10 Rpn11 Rpn12 Rpn12R Rpn13 Rpn2 Rpn3 Rpn5 Rpn6 Rpn7 Rpn8 Rpn9 Rpt1 Rpt2 Rpt3 Rpt3R Rpt4 Rpt4R Rpt5 Rpt6
Rpt6R Sem1 sina sinah Smurf Sou SP555 stx Su(dx) tn Trim9 Ubc4 Ubc6 Ubc87F Ube3a Uch-L5 Usp5 wech

Gene set: proteasomal protein catabolic process (GO:0010498)
